Set: her2
Species: Homo sapiens
Database: Harmonizome dataset GeneRIF Biological Term Annotations
Set type: biological term
Association: gene-biological term associations from literature-supported statements describing functions of genes
Measurement: association by literature curation

Genes (224):
TGFB1, REST, CEBPB, BDKRB1, BRAF, ETS1, IQSEC1, MIR630, CDH2, MIR19A, FCGR3A, KRT20, JAK2, ALK, CD44, DUSP1, CDH1, AHR, TOP2A, RELA, TP53, HOTAIR, RPS6KB1, CMTM5, ITGB1,
BIRC5, CAV1, PTPA, CCND3, CDC25A, SPRY2, PRKCI, CHEK1, STAT1, ELAVL1, TNFRSF12A, TUBB3, YBX1, MIR93, EZR, UROD, CEACAM6, PTPN13, MIR139, MYC, EGF, FASN, MIR331, PIP, PXN,
TFAP2C, LRIG1, GPER1, NOTCH3, MAGEA11, NFIB, PLA2G4A, ENAH, NEK2, PTEN, KRT5, FGFR2, RB1, MMP9, PTPN18, GLS, DDIT4, KRT7, BCL2L1, HSP90AA1, PPP2CA, BCL2L11, CDKN2A, CARM1, ECD,
EPCAM, TERT, AGO2, F11R, CDKN1A, INSL4, KHDRBS3, IL2RG, CAST, EGFR, KRT19, AKT1, AGTR1, LEPR, TNF, TK1, PAK1, DPYD, BAD, CDR2, CCNG2, EPX, E2F1, NME1, PIK3CG,
NRG1, KRT8, CCNE1, VIM, MAP2K1, EPOR, CDK2, ADAM10, ELF3, SLC1A5, MTOR, HLA-A, GOLM2, ERBB3, IGF1, ABCB1, IQGAP1, S1PR4, TRMT2A, PIK3CA, CTNNB1, CAPN1, ELK1, E2F2, MED23,
SLC2A1, CXCL8, MMP2, ACE, PTK2, STAT3, WWOX, WNT10B, FGFR1, VEGFC, PGR, ESR1, NOTCH1, EIF4EBP1, MAPK3, EPHB4, CCND1, ROS1, TFAP2A, AR, EMP3, CD24, PRKCA, MIR200B, ERBB4,
PIN1, CCNA2, HPSE, MAPK8, PTGS2, ABCG2, TYMS, PARP1, GNL3, BRCA2, ST14, MAPK14, SERPINE1, MIR21, SRC, ESR2, MAPK1, MME, LEP, APPL1, MUC4, MACROH2A1, CXCL12, ALDH1A1, BCL2,
TFAP2B, ADRB2, ETV4, HIF1A, KRT6A, THEMIS2, DOCK1, KRT6B, CXCR4, GLUD1, MUC1, SPP1, HMGA2, CDKN1C, MMP1, MET, WWP1, ERBB2, IGF1R, GATA4, FOXM1, MED1, STARD10, CASP8, FHIT,
S100A14, PLCD1, ITGA5, RAB5A, LIN28A, CA9, BBC3, HDAC6, VIPR1, PLAUR, MIR190A, LETMD1, NFKB1, RAG2, CTTN, KRAS, CDK4, MCL1, MKI67, PTK6, BRCA1, BAX, RAD21, VEGFA
